# Inh L5-6 SST C4orf26, allen brain

Organism: Homo sapiens
Source: Human Reference Atlas ASCT+B tables
Organ: allen brain
References: Bakken, Trygve E et al. 2021. “Comparative Cellular Analysis of Motor Cortex in Human, Marmoset and Mouse.” Nature 598 (7879): 111–19. https://doi.org/10.1038/s41586-021-03465-8.; https://doi.org/10.1038/s41586-021-03465-8

Gene markers (3):
- ADAMTS20 (ADAM metallopeptidase with thrombospondin type 1 motif 20)
- PENK (proenkephalin)
- SPON1 (spondin 1)

Located in: Primary motor cortex
